# Cbx7

Organism: Mus musculus
Source: miEAA, TransmiR Transcription factors precursor

microRNAs (236):
mmu-mir-708, mmu-mir-8104, mmu-mir-1264, mmu-mir-466b-2, mmu-mir-292b, mmu-mir-3078, mmu-mir-466l, mmu-mir-335, mmu-mir-466f-3, mmu-mir-467a-10, mmu-mir-6964, mmu-mir-669m-1, mmu-mir-669a-7, mmu-mir-466q, mmu-mir-1895, mmu-mir-3472, mmu-mir-5709, mmu-mir-139, mmu-mir-467a-8, mmu-mir-490, mmu-mir-692-2, mmu-mir-876, mmu-mir-135a-1, mmu-mir-669g, mmu-mir-218-2,
mmu-mir-128-2, mmu-mir-219a-2, mmu-mir-3087, mmu-mir-615, mmu-mir-466a, mmu-mir-326, mmu-mir-6990, mmu-mir-101c, mmu-mir-669a-11, mmu-mir-467a-9, mmu-mir-297c, mmu-mir-297a-2, mmu-mir-297a-3, mmu-mir-375, mmu-mir-669c, mmu-mir-1a-1, mmu-mir-669h, mmu-mir-669a-3, mmu-mir-653, mmu-mir-669i, mmu-mir-34c, mmu-mir-501, mmu-mir-466o, mmu-mir-362, mmu-mir-6538,
mmu-mir-124-3, mmu-mir-488, mmu-mir-669a-6, mmu-mir-574, mmu-mir-669a-12, mmu-mir-500, mmu-mir-5126, mmu-mir-7040, mmu-mir-721, mmu-mir-7093, mmu-mir-1903, mmu-mir-466c-1, mmu-mir-449c, mmu-mir-124-1, mmu-mir-6996, mmu-mir-532, mmu-mir-1298, mmu-mir-3095, mmu-mir-9b-1, mmu-mir-7240, mmu-mir-10b, mmu-mir-6352, mmu-mir-467d, mmu-mir-12194, mmu-mir-5120,
mmu-mir-466b-8, mmu-mir-6901, mmu-mir-6241, mmu-mir-455, mmu-mir-669m-2, mmu-mir-340, mmu-mir-466b-5, mmu-mir-383, mmu-mir-1962, mmu-mir-466p, mmu-mir-7117, mmu-mir-137, mmu-mir-8095, mmu-mir-1901, mmu-mir-7687, mmu-mir-7b, mmu-mir-7080, mmu-mir-6392, mmu-mir-1231, mmu-mir-669b, mmu-mir-467e, mmu-mir-5135, mmu-mir-1911, mmu-mir-466n, mmu-mir-12203,
mmu-mir-7225, mmu-mir-691, mmu-mir-193a, mmu-mir-219b, mmu-mir-467a-5, mmu-mir-1191b, mmu-mir-6919, mmu-mir-297b, mmu-mir-467c, mmu-mir-193b, mmu-mir-489, mmu-mir-466h, mmu-mir-133a-2, mmu-mir-5710, mmu-mir-129b, mmu-mir-466g, mmu-mir-669a-8, mmu-mir-669p-2, mmu-mir-1948, mmu-mir-3473f, mmu-mir-290b, mmu-mir-12200, mmu-mir-467a-6, mmu-mir-669a-5, mmu-mir-6387,
mmu-mir-5046, mmu-mir-486a, mmu-mir-466b-1, mmu-mir-466b-7, mmu-mir-669e, mmu-mir-466f-2, mmu-mir-467a-3, mmu-mir-6402, mmu-mir-467a-2, mmu-mir-3093, mmu-mir-504, mmu-mir-6399, mmu-mir-346, mmu-mir-466b-4, mmu-mir-8116, mmu-mir-466m, mmu-mir-466c-3, mmu-mir-467b, mmu-mir-3108, mmu-mir-483, mmu-mir-694, mmu-mir-1199, mmu-mir-8109, mmu-mir-669j, mmu-mir-1942,
mmu-mir-1932, mmu-mir-669a-1, mmu-mir-669a-2, mmu-mir-449a, mmu-mir-12181, mmu-mir-669f, mmu-mir-7025, mmu-mir-6973b, mmu-mir-7a-2, mmu-mir-6374, mmu-mir-6950, mmu-mir-669d, mmu-mir-7041, mmu-mir-3081, mmu-mir-12205, mmu-mir-5129, mmu-mir-467a-4, mmu-mir-449b, mmu-mir-669p-1, mmu-mir-6384, mmu-mir-3106, mmu-mir-592, mmu-mir-1912, mmu-mir-873a, mmu-mir-378a,
mmu-mir-5624, mmu-mir-129-2, mmu-mir-6394, mmu-mir-669k, mmu-mir-6546, mmu-mir-466e, mmu-mir-9-1, mmu-mir-21b, mmu-mir-149, mmu-mir-3473c, mmu-mir-6906, mmu-mir-7056, mmu-mir-503, mmu-mir-203b, mmu-mir-34b, mmu-mir-8106, mmu-mir-717, mmu-mir-3075, mmu-mir-6236, mmu-mir-669o, mmu-mir-9-2, mmu-mir-6403, mmu-mir-297a-4, mmu-mir-551b, mmu-mir-196a-1,
mmu-mir-466b-6, mmu-mir-7050, mmu-mir-669a-9, mmu-mir-9b-3, mmu-mir-3967, mmu-mir-669d-2, mmu-mir-466b-3, mmu-mir-669a-4, mmu-mir-467a-7, mmu-mir-124b, mmu-mir-188, mmu-mir-12201, mmu-mir-466c-2, mmu-mir-203, mmu-mir-7010, mmu-mir-26a-1, mmu-mir-7663, mmu-mir-351, mmu-mir-466f-1, mmu-mir-763, mmu-mir-124-2, mmu-mir-7057, mmu-mir-6991, mmu-mir-466d, mmu-mir-669a-10,
mmu-mir-6368, mmu-mir-338, mmu-mir-448, mmu-mir-7044, mmu-mir-669l, mmu-mir-764, mmu-mir-322, mmu-mir-1247, mmu-mir-208b, mmu-mir-467a-1, mmu-mir-3552
